Organism: Caenorhabditis elegans
Source: Alliance of Genome Resources disease annotations
Evidence codes: IEA electronic annotation

Associated genes (1):
- ech-5 (Enoyl-CoA hydratase, mitochondrial): implicated via orthology, IEA based on AUH (Hsa), CG8778 (Dme)

Disease: 3-methylglutaconic aciduria type 1
A 3-methylglutaconic aciduria that has material basis in homozygous or compound heterozygous mutation in the AUH gene on chromosome 9q22.31.
Identifier: DOID:0110002
Synonyms: 3-methylglutaconic aciduria type I; 3-methylglutaconyl-CoA hydratase deficiency; 3MG-CoA hydratase deficiency; AUH-RELATED DISORDER; MGA1; MGA type I
Parent terms: is a autosomal recessive disease; is a 3-methylglutaconic aciduria
